GO term: MHC class Ib protein complex
Species: Homo sapiens
Database: Gene Ontology annotations
Description: A transmembrane protein complex composed of a MHC class Ib alpha chain and, in most cases, an invariant beta2-microglobin chain, and with or without a bound peptide or lipid antigen. Class Ib here refers to non-classical class I molecules, such as those of the CD1 or HLA-E gene families.
Identifier: GO:0032398
Parent terms: is a MHC protein complex
Aspect: cellular component
Evidence codes: IDA direct assay; IPI physical interaction

Genes annotated directly (7):
- B2M (beta-2-microglobulin): part of, IPI PMID:10429675; IPI PMID:10843695; IPI PMID:15718280; IPI PMID:28636952; 2 more
- HLA-A (major histocompatibility complex, class I, A): part of, IPI PMID:10843695
- HLA-B (major histocompatibility complex, class I, B): part of, IPI PMID:9892618
- HLA-C (major histocompatibility complex, class I, C): part of, IPI PMID:10429675
- HLA-E (major histocompatibility complex, class I, E): part of, IDA PMID:20195504; IDA PMID:23335510; IDA PMID:25631937; IDA PMID:30087334; 3 more
- HLA-F (major histocompatibility complex, class I, F): part of, IDA PMID:28636952; IPI PMID:28636952
- HLA-G (major histocompatibility complex, class I, G): part of, IPI PMID:15718280
